# HDAC3

Organism: Homo sapiens
Source: Enrichr library BioPlex 2017
Set type: proteins that physically interact with the named protein or belong to its complex
Resource: http://bioplex.hms.harvard.edu/

Genes (17):
- AK9 (adenylate kinase 9)
- C6orf141 (chromosome 6 open reading frame 141)
- CARD8 (caspase recruitment domain family member 8)
- CCT3 (chaperonin containing TCP1 subunit 3)
- CCT7 (chaperonin containing TCP1 subunit 7)
- CELA1 (chymotrypsin like elastase 1)
- F9 (coagulation factor IX)
- GPS2 (G protein pathway suppressor 2)
- HNRNPLL (heterogeneous nuclear ribonucleoprotein L like)
- IL17RA (interleukin 17 receptor A)
- LYZL1 (lysozyme like 1)
- ODAPH (odontogenesis associated phosphoprotein)
- RFPL4B (ret finger protein like 4B)
- SIRT6 (sirtuin 6)
- TBL1Y (transducin beta like 1 Y-linked)
- TRMT1 (tRNA methyltransferase 1)
- ZSCAN5A (zinc finger and SCAN domain containing 5A)
